Bam protein complex
Escherichia coli K-12, Gene Ontology annotations

Protein complex which is involved in assembly and insertion of beta-barrel proteins into the outer membrane. In E. coli it is composed of BamABCDE, of the outer membrane protein BamA, and four lipoproteins BamB, BamC, BamD and BamE. BamA interacts directly with BamB and the BamCDE subcomplex.

Identifier: GO:1990063
Synonyms: OMP complex
Parent terms: is a membrane protein complex; is a extracellular protein-containing complex; part of periplasmic side of cell outer membrane
Aspect: cellular component
Evidence codes: IBA biological aspect of ancestor; IDA direct assay; IPI physical interaction

Genes annotated directly (5):
- bamA (outer membrane protein assembly factor BamA): part of, IDA PMID:16079137; IPI PMID:21586578; IDA PMID:26744406; IDA PMID:26900875; 1 more
- bamB (outer membrane protein assembly factor BamB): part of, IDA PMID:16079137; IPI PMID:21586578; IDA PMID:26900875
- bamC (outer membrane protein assembly factor BamC): part of, IDA PMID:16079137; IPI PMID:21586578; IDA PMID:26744406; IDA PMID:26900875
- bamD (outer membrane protein assembly factor BamD): part of, IDA PMID:16079137; IPI PMID:21586578; IDA PMID:26744406; IDA PMID:26900875; 1 more
- bamE (outer membrane protein assembly factor BamE): part of, IPI PMID:21586578; IDA PMID:26744406; IDA PMID:26900875; IBA
